Organism: Mus musculus
Source: miEAA, GO Annotations indirect mature

microRNAs (36):
- mmu-miR-125a-3p
- mmu-miR-136-5p
- mmu-miR-149-5p
- mmu-miR-17-5p
- mmu-miR-190a-5p
- mmu-miR-1943-5p
- mmu-miR-1953
- mmu-miR-19b-3p
- mmu-miR-216c-5p
- mmu-miR-223-3p
- mmu-miR-24-3p
- mmu-miR-324-3p
- mmu-miR-340-5p
- mmu-miR-342-5p
- mmu-miR-344f-3p
- mmu-miR-3473d
- mmu-miR-34b-5p
- mmu-miR-362-5p
- mmu-miR-377-3p
- mmu-miR-425-5p
- mmu-miR-450b-3p
- mmu-miR-466d-5p
- mmu-miR-466f-3p
- mmu-miR-466i-5p
- mmu-miR-466k
- mmu-miR-466l-5p
- mmu-miR-466q
- mmu-miR-467f
- mmu-miR-509-5p
- mmu-miR-541-5p
- mmu-miR-669c-3p
- mmu-miR-672-3p
- mmu-miR-674-5p
- mmu-miR-743a-3p
- mmu-miR-743b-3p
- mmu-miR-7b-5p

microRNA set: intra-Golgi vesicle-mediated transport (GO:0006891)
